Experiment (factor, PMID, method, cell type, species): JUND 26020271 CHIPSEQ SMOOTHMUSCLE HUMAN
Species: Homo sapiens
Database: ChEA3, literature ChIP-seq library
Content: genes bound by the factor in one published ChIP-seq study

Putative targets (1835):
AAGAB, ABCA11P, ABCC12, ABCC2, ABCG2, ABHD2, ABL2, ABLIM3, ABR, ABTB2, ACAD9, ACBD6, ACKR5, ACP6, ACP7, ACSS1, ACTL8, ACTR3, ADAM12, ADAM17, ADAM9, ADAMTS1, ADAMTS8, ADAMTSL3, ADARB1,
ADGRA2, ADGRE5, ADGRF1, ADGRF2P, ADGRG1, ADGRL3, ADM, ADNP2, ADORA2B, ADSS2, AEN, AFF1, AGAP5, AGAP6, AGFG2, AGO2, AGTR1, AHCY, AHI1, AHNAK2, AKAP13, AKIRIN2, AKR1B1, AKR1B10, AKR1C1,
ALCAM, ALDH4A1, ALKBH8, ALOX5AP, ALS2, AMHR2, AMN1, AMZ2P1, ANGPTL2, ANKRD13A, ANKRD26P1, ANKRD44, ANKRD53, ANTXR1, ANTXR2, ANXA1, ANXA10, ANXA2P2, ANXA3, ANXA5, ANXA8L1, AP1AR, AP2A1, AP2B1, APLNR,
APOBEC3B, APOC1, APOL5, APTX, AQP11, AQP7P1, AQP7P3, ARFGAP1, ARG2, ARGLU1, ARHGAP12, ARHGAP23, ARHGAP6, ARHGEF12, ARHGEF18, ARID3B, ARID5B, ARIH1, ARL14, ARL6IP6, ARMCX4, ARRB1, ARSI, ART4, ARTN,
ASAH2, ASB1, ASB5, ASCC2, ASH1L, ASIC3, ATF3, ATG14, ATG16L1, ATG3, ATG7, ATN1, ATOSB, ATP10D, ATP1A1, ATP5F1D, ATP5MC1, ATP8A1, ATP8B3, ATP9B, ATXN1, AVL9, AXL, B3GALNT2, B3GLCT,
B3GNT5, B4GALNT2, B4GALT5, BAD, BAG3, BANP, BBC3, BBS12, BCAR3, BCCIP, BCL10, BCL2L10, BCL6, BCL9, BDKRB1, BEND6, BEST3, BFSP1, BHLHE40, BIN3, BIRC2, BLK, BLOC1S1, BMAL2, BNC1,
BNIP2, BOD1L1, BPIFC, BRAF, BRCA2, BRD10, BRD2, BRD4, BST1, BTF3P11, BTG1, BTG3, BTN3A2, BTRC, BUB1B, BZW2, C1GALT1, C5AR1, C6, CA12, CA6, CABLES1, CABLES2, CACNA1I, CACNG4,
CACYBP, CALM1, CALM3, CAMK2D, CAMK2N1, CAMTA1, CAPN2, CAPNS1, CARD10, CARD8, CARS1, CASP7, CAV1, CAVIN1, CAVIN3, CBL, CCDC127, CCDC30, CCDC57, CCDC61, CCDC83, CCK, CCL20, CCL26, CCL7,
CCN5, CCNI, CCNQP1, CCNY, CD101, CD109, CD163L1, CD164, CD200, CD274, CD276, CD58, CD70, CD82, CD99, CDA, CDC42, CDC42BPG, CDC42EP3, CDC73, CDCP1, CDH13, CDH17, CDH5, CDIPT,
CDK3, CDK5R2, CDK5RAP2, CDK7, CDKN2AIP, CEMIP2, CENPE, CEP120, CFAP144, CFD, CFLAR, CHCHD5, CHCHD7, CHMP1B, CHMP3, CHMP4B, CHMP6, CHRNA10, CHRNA9, CHST11, CHST3, CIB3, CIDECP1, CILK1, CIRBP,
CITED2, CITED4, CLDN16, CLDN19, CLDN22, CLDN3, CLDN8, CLEC14A, CLEC17A, CLEC3B, CLIC1, CLIP2, CLIP4, CLMP, CLN8, CLPB, CLTB, CLU, CMC4, CMIP, CMTM1, CMTM8, CNBP, CNDP2, CNIH1,
CNN1, CNOT10, CNOT9, CNTF, CNTROB, COA4, COG5, COG7, COL12A1, COL16A1, COL18A1-AS1, COL1A1, COL24A1, COL5A1, COL7A1, COMMD3, COPS8, COQ8B, CORT, COTL1, CPA6, CPEB2, CPLX3, CPNE7, CPNE9,
CRBN, CREB5, CREG2, CRKL, CRTC1, CRYAA, CRYBB1, CRYBG1, CRYGS, CSDC2, CSNK1A1, CSNK1D, CSNK2A1, CSPG4, CSRNP1, CST1, CST2, CST4, CSTL1, CTAGE1, CTBS, CTDSPL2, CTHRC1, CTNNAL1, CTNNBL1,
CTRL, CTSB, CTSD, CTSK, CTSL, CTTN, CTTNBP2NL, CUL2, CUL4B, CWC22, CXCL2, CXCL3, CXCR3, CXXC5, CYB561, CYB5D2, CYCS, CYLD, CYMP, CYP2B6, CYTOR, DAGLB, DAW1, DAXX, DBT,
DCAF4L2, DCHS1, DCP1B, DCSTAMP, DDX10, DDX21, DDX52, DDX60L, DEFB134, DEGS1, DENND2B, DENND6A, DEPDC4, DGAT2, DGAT2L6, DGKD, DHRS12, DHRS13, DHTKD1, DHX32, DHX8, DISC2, DISP3, DKK1, DKK3,
DLEU2, DLG1, DLGAP1-AS1, DLST, DMAC2L, DMXL1, DNAAF19, DNAJB5, DNAJC21, DNAL4, DNMBP, DOCK2, DOCK5, DOK1, DOK5, DOT1L, DPH6, DPP9, DPY19L2P1, DPYD, DRC8, DSG2, DSG3, DTWD2, DTYMK,
DUSP1, DUSP12, DUSP2, DUSP5, DUSP8, DXO, DYNC1H1, DYNLT1, DYTN, E2F7, E2F8, ECE1, ECSIT, EDIL3, EDN2, EGFR, EGOT, EHD3, EI24, EIF1, EIF2AK4, EIF2B2, EIF2S1, EIF3B, EIF4E,
ELFN2, ELK3, ELOA, ELOVL5, ELP1, EMC2, EMC3, EMC4, EMP3, ENAM, ENC1, ENO1, ENTPD7, ENTPD8, EPB41L4A-AS1, EPCAM, EPG5, EPHA2, EPSTI1, ERAP2, ERMN, ERMP1, ERN1, ESF1, ESYT2,
ETAA1, ETS1, ETS2, ETV1, ETV5, ETV7, EXOC1, EXOSC9, EXT1, F2, F2RL1, F3, FADD, FAM110B, FAM131C, FAM13A, FAM163A, FAM170B, FAM177A1, FAM193B, FAM25C, FAM81B, FAM86C1P, FAM86DP, FANK1,
FAP, FAR1, FAR2, FBXL20, FBXL3, FBXO15, FBXO32, FBXO33, FBXO7, FBXW4P1, FBXW8, FCGR1A, FCGR1BP, FCGR1CP, FCHSD1, FCRLB, FER, FER1L6, FGF1, FGF2, FGF7, FGF9, FGFBP3, FHAD1, FHL2,
FILIP1L, FJX1, FKBP3, FLACC1, FLCN, FLNC, FLT1, FNBP1, FNDC7, FNTB, FOS, FOSB, FOXN3, FOXO3, FOXQ1, FOXS1, FPR3, FRK, FSHB, FTCD, FTH1, FTL, FXYD2, FYCO1, FZD2,
FZD8, FZR1, GABARAPL1, GABRE, GADD45A, GADD45B, GADD45G, GAL, GALNT12, GARIN1B, GARIN2, GAS2L3, GAS6, GBE1, GBP2, GCNT4, GDPD4, GEM, GFM2, GGT8P, GIGYF1, GIP, GIPC3, GJA3, GJC1,
GJD4, GK, GLG1, GLI1, GLIPR1L2, GLRB, GLRX5, GLS, GLYATL2, GLYCTK, GMCL1, GMPR, GNA15, GNAT2, GNB2, GNE, GNGT1, GNLY, GNPDA1, GOLGA5, GOLGA6L10, GOLGA7B, GOLM1, GOT2, GPAT3,
GPC1, GPR137C, GPR15, GPR150, GPR176, GPR183, GPR3, GPRC5A, GPSM3, GRIN3B, GRSF1, GSG1, GSN, GSTA4, GSTM5, GSX2, GTF2IRD1, GTF2IRD2, GTF3C1, GTF3C3, GTF3C6, GTPBP1, GTPBP4, GTSF1L, GXYLT1,
GZF1, H2AC16, H2BC12, H4C2, H4C5, H4C8, HAO2, HAUS5, HBE1, HBP1, HCAR3, HCG22, HCLS1, HEATR6, HECA, HEG1, HEPN1, HES4, HEXB, HEXIM1, HFM1, HGS, HIF3A, HIP1R, HIPK2,
HIVEP3, HK2, HMGCS1, HMOX1, HNF4A, HNRNPA0, HNRNPC, HNRNPLL, HOOK2, HOPX, HORMAD2, HPD, HPS1, HPS4, HSP90AB1, HSPA5, HSPB1, HSPB8, HTATIP2, HTR1B, HTR3E, HTR7, HTRA1, HYAL2, HYCC1,
ID1, IDI2, IER5L, IFIH1, IFITM4P, IFNB1, IFNGR1, IFNL2, IFRD1, IFT52, IFT57, IGF1, IGFN1, IL13RA1, IL16, IL18, IL1R1, IL1RAP, IL1RN, IL22, IL22RA1, IL23R, IL24, IL31RA, IL4R,
IL6R, IL6ST, IL7R, INA, INAFM1, ING4, INHBA, INSIG1, INTS11, INTS3, INTS7, IQCE, IQCN, IQUB, IRAK2, IRF4, IRGC, ISG20, ISLR, ITGA11, ITGA3, ITGA6, ITGAE, ITGAV, ITGB3,
ITGB5, ITGBL1, ITPKA, ITPRIP, ITPRIPL2, JMY, JOSD1, JPT2, JUND, KANK1, KANK4, KAT2B, KAT7, KATNAL2, KBTBD8, KCNA1, KCNC1, KCNE4, KCNG1, KCNG4, KCNIP1, KCNJ15, KCNJ8, KCNK3, KCNN4,
KCTD19, KCTD20, KCTD4, KCTD7, KDM6B, KDM8, KGD4, KIAA0513, KIAA1755, KIF13B, KIF20B, KIF2A, KIF3C, KLF2, KLF4, KLF6, KLHDC7B, KLHL2, KLHL21, KLHL38, KLHL4, KLHL41, KLK4, KLKP1, KMT2B,
KRABD3, KRABD5, KRT12, KRT19, KRT28, KRT31, KRT7, KRT81, KRTAP2-4, KRTAP21-3, KRTAP4-12, KRTAP4-7, KRTAP4-9, KSR1, KYNU, LAMB3, LAMC1, LAMC2, LAPTM4A, LARS1, LAT, LCA5, LCN1, LCN15, LCOR,
LDHA, LDHAL6B, LDLR, LDLRAD2, LEFTY2, LEKR1, LETM2, LETMD1, LIAS, LIG4, LILRB5, LIM2, LIMK1, LIMS3, LINC00111, LINC00112, LINC00114, LINC00189, LINC00222, LINC00235, LINC01312, LIPC, LIPH, LLGL1, LMBR1,
LMCD1, LMNA, LMO1, LMO4, LMO7, LNX1, LOXL2, LPAR1, LPAR6, LPCAT1, LPIN2, LRFN3, LRP4, LRPPRC, LRRC37A, LRRC8A, LRRC8B, LRRC8C, LRRFIP1, LRRK2, LSAMP, LTA4H, LTB4R, LTBP2, LTN1,
LY6K, LYPD1, LYSMD2, LYZL2, MAFF, MAFK, MAGEA4, MAGI3, MAGOHB, MALAT1, MALL, MANBAL, MAP1B, MAP1LC3A, MAP1LC3B2, MAP2K3, MAP3K14, MAP4, MAP4K5, MAP7D1, MAPK10, MAPK6, MAPKAPK5, MAPRE1, MAPRE2,
MAST1, MAST2, MASTL, MAVS, MB, MBIP, MBNL1-AS1, MBNL2, MBTD1, MCCC2, MCL1, MCM4, MCU, ME2, MED15, MED20, MEIS1, MELTF, MEPE, MESD, METAP1D, METRNL, METTL15, METTL17, METTL27,
METTL8, MFSD6L, MGAT5B, MGST2, MIAT, MICAL2, MICALL1, MIEF1, MIF, MIR100, MIR1180, MIR1206, MIR1208, MIR125B1, MIR1287, MIR1288, MIR1293, MIR133B, MIR135A2, MIR138-1, MIR145, MIR155, MIR1913, MIR202, MIR2116,
MIR2117, MIR23A, MIR29C, MIR324, MIR330, MIR339, MIR340, MIR34A, MIR365B, MIR455, MIR548F5, MIR548G, MIR567, MIR569, MIR605, MIR637, MIR639, MIR656, MIR657, MIR744, MIR760, MIRLET7A1, MKS1, MLANA, MLF1,
MLLT11, MLLT3, MMAB, MMP2, MMP28, MMP3, MOCOS, MON1A, MORN3, MOSPD2, MPP1, MPP7, MPV17, MPZL3, MRGPRF, MRPL11, MRPL48, MRPL57, MRPL9, MRPS10, MRPS16, MRPS18A, MRPS30, MRPS31, MSANTD4,
MSC, MSMO1, MT2A, MTAP, MTFP1, MTM1, MTMR11, MTMR2, MTMR9, MTMR9LP, MVP, MXD1, MXI1, MYADM, MYC, MYEOV, MYH13, MYL12A, MYL12B, MYL6, MYLIP, MYLK2, MYO18B, MYO19, MYO1B,
MYO1E, MYO5C, MYO9B, MYOF, MYOG, NAA16, NAA25, NAA30, NAB1, NABP1, NANOS3, NAPG, NAPSA, NAT2, NBEAL1, NBPF1, NBPF3, NBPF7P, NCAPH, NCBP1, NCF2, NDRG1, NDRG4, NDST1, NDUFB1,
NDUFS8, NEAT1, NEDD4, NEIL2, NEK1, NFIL3, NGRN, NHLH2, NIBAN2, NINJ2, NIPAL3, NIPAL4, NLRX1, NMB, NME7, NMT1, NOC3L, NOCT, NOD1, NOL8, NOL9, NOP53, NPAS4, NPC1L1, NPEPPS,
NPHP4, NPR2, NR0B2, NR1D1, NR1D2, NR2F2, NR6A1, NRG1, NRIP3, NSFL1C, NSMCE1, NSUN4, NT5C, NTN5, NUBP1, NUDT18, NUDT9P1, NUP153, NUP42, NUP93, NXPE1, NXPE2, NXT2, OAF, OBP2A,
OCIAD1, OCIAD2, OGT, OLIG2, OR10S1, OR10W1, OR1L8, OR2A1, OR2AT4, OR2W3, OR4E2, OR4F6, OR4K5, OR4N3P, OR51A2, OR52H1, OR52K1, OR6A2, OR6C65, OR7A17, OR7D2, ORC2, ORM1, ORMDL3, OSBPL7,
OSBPL8, OSGIN2, OSR1, OSTF1, OTUD3, OTUD7B, OXCT1, P2RY4, PADI3, PAK1, PALM2AKAP2, PAM, PAMR1, PAQR8, PARD6B, PARK7, PARP15, PARP16, PARP4, PAWR, PCED1A, PCNT, PCOLCE2, PCSK5, PCSK6,
PDE10A, PDE4A, PDE4DIP, PDE8A, PDGFRB, PDK1, PDK2, PDLIM5, PDLIM7, PDZD2, PEDS1, PEX13, PEX6, PFDN1, PFDN4, PFKP, PFN1, PGAM1, PGAP1, PGAP2, PGLS, PGM3, PGM5P2, PHC3, PHLDA1,
PHLDA3, PHLDB2, PHRF1, PI15, PI4K2A, PI4KB, PIGV, PIGY, PIK3CB, PIK3R3, PIM3, PIN1, PIP5K1A, PIP5K1P1, PIP5KL1, PJA2, PKD1L1, PKIA, PKM, PKNOX1, PKP3, PKP4, PLA2G12A, PLA2G2D, PLA2G3,
PLA2G4A, PLA2G4C, PLAGL1, PLAT, PLCB4, PLCD3, PLD1, PLEC, PLEK2, PLEKHA2, PLEKHG4, PLEKHG6, PLEKHG7, PLEKHM1, PLIN4, PLPPR4, PLSCR1, PLTP, PLXND1, PMAIP1, PMEPA1, PMF1, PMS2P1, PMVK, PNLIPRP1,
PNMA3, PNMA8A, PNPLA5, PNRC1, POGLUT3, POLM, POLR1G, POLR1HASP, POLR2J2, POLR3GL, PON3, PORCN, POTEB, POTEC, POU2AF1, POU2F3, PPBPP1, PPBPP2, PPFIA4, PPL, PPM1A, PPM1F, PPP1R15B, PPP2CA, PPP2CB,
PPP2R5A, PPP3R2, PPP6R1, PPRC1, PPTC7, PRB1, PRC1, PRDM4, PRDX2, PRDX4, PRELID2, PRELID3A, PREX1, PRKAR2B, PRKCI, PRLHR, PRMT1, PRMT9, PRPS1L1, PRPSAP2, PRR16, PRR7, PRRC2A, PRSS3, PRTFDC1,
PSAP, PSCA, PSG1, PSG10P, PSG11, PSG2, PSG3, PSG4, PSG7, PSG8, PSG9, PSIP1, PSMA5, PSTK, PTGER2, PTGER4, PTGES, PTHLH, PTOV1, PTP4A1, PTP4A2, PTPDC1, PTPRB, PTPRD, PTPRF,
PTPRH, PTPRK, PTPRO, PTTG1IP, PUDP, PUM3, PURB, PXK, PXYLP1, PYGB, PYGL, R3HCC1, RAB11B, RAB11FIP1, RAB12, RAB13, RAB27A, RAB31, RAC1, RACGAP1, RAD17, RAD23A, RAI14, RALB, RALGDS,
RALY, RANBP6, RANGAP1, RAP1GAP, RAPGEF6, RASA2, RASA4, RASAL2, RASEF, RASSF1, RBBP7, RBM42, RBP1, RCAN1, RDH10, RDH13, RECK, RELL1, RERE, RGS17, RGS20, RHBDL3, RHCG, RHOB, RHOBTB2,
RHOBTB3, RHOJ, RHOQ, RIC8B, RIMBP3C, RIN1, RIN3, RIPOR1, RIPOR3, RMDN3, RNASE10, RNF114, RNF122, RNF144A, RNF168, RNF169, RNF185, RNF216, RNF217-AS1, RNF34, RNF44, RNPC3, RNPS1, ROBO4, RP1,
RP9, RPA3, RPAIN, RPAP1, RPE65, RPL23AP7, RPL23AP82, RPL24, RPL29P2, RPL32P3, RPLP0, RPRD1B, RPS14, RPS29, RRP12, RRP7A, RSPH3, RTL9, RUNDC3B, RUNX1, RUNX2, S100A11, S100A16, S100A2, S100A6,
SAAL1, SACK1C, SACS, SAMD9, SAMD9L, SARAF, SASH1, SBK2, SBSN, SCAP, SCARNA27, SCD5, SCG2, SCGB2A2, SCGN, SCLT1, SCN4A, SDC3, SDC4, SDCBP2, SDCCAG8, SEC22B, SEC31B, SELPLG, SEPSECS,
SERINC2, SERP1, SERP2, SERPINA3, SERPINB1, SERPINB2, SERPINB6, SERPINE1, SERTAD1, SEZ6, SFN, SFRP1, SFTPB, SFXN5, SGIP1, SGMS2, SH2B3, SH3BGRL3, SH3BP5, SH3BP5L, SH3D19, SH3PXD2A, SH3RF1, SH3RF2, SH3RF3,
SHC3, SHC4, SHISA7, SHISAL1, SHROOM4, SHTN1, SIGLEC17P, SIN3B, SIPA1L2, SIRPD, SLA, SLAIN2, SLC12A2, SLC16A14, SLC16A4, SLC18A3, SLC19A1, SLC19A2, SLC1A5, SLC25A45, SLC27A1, SLC2A1, SLC2A14, SLC2A9, SLC30A10,
SLC30A3, SLC35D1, SLC35E3, SLC35E4, SLC36A1, SLC38A12, SLC38A5, SLC3A1, SLC4A11, SLC4A4, SLC5A11, SLC5A12, SLC60A2, SLC67A1-AS, SLC6A12, SLC6A6, SLC71A2, SLC71A3P, SLC7A11, SLC7A2, SLC8A1, SLC9A1, SLC9D1, SLFN12, SLFN5,
SLN, SMAD2, SMAD5, SMAD7, SMAGP, SMARCAD1, SMARCC2, SMARCD2, SMC3, SMCHD1, SMOX, SMS, SMYD3, SNAI2, SNAP23, SNAR-G1, SND1, SNED1, SNN, SNORA22, SNORA31, SNORA60, SNORA71B, SNORD11, SNORD114-20,
SNORD114-28, SNORD114-31, SNORD114-5, SNORD12, SNORD1A, SNORD70, SNORD73A, SNORD83B, SNORD93, SNX27, SNX29, SOCS6, SOD2, SON, SOST, SOX13, SP1, SPATA12, SPATA13, SPATA2L, SPC24, SPHK1, SPIN3, SPINK4, SPOCK1,
SPRED2, SPRR1B, SPRR2E, SQOR, SRD5A3, SRGAP2, SRI, SRP14, SRPX2, SS18, SSC4D, SSH1, SST, ST14, ST6GALNAC4, ST7-AS2, STAMBP, STAP1, STARD3NL, STARD5, STAT5B, STATH, STBD1, STIMATE, STING1,
STK32B, STK35, STK38L, STK4, STK40, STMP1, STN1, STON2, STX12, STX18, STX1A, STXBP5, SUGT1P1, SUGT1P3, SULT1C4, SUMF1, SUMF2, SUN1, SYCE1L, SYF2, SYNRG, SYT10, SYT12, SYT13, SYTL2,
TADA3, TAF15, TAF1D, TAFA3, TAGLN2, TANC2, TANK, TAOK3, TAS2R60, TBC1D15, TBC1D17, TBC1D19, TBC1D22A, TBC1D25, TBKBP1, TBPL2, TBX19, TCAF2, TCP10L, TCP11L2, TCTN2, TEAD1, TEKT3, TENT2, TENT5A,
TEP1, TES, TESC, TEX28, TFB1M, TFE3, TGFB2, TGFBR2, TGFBR3, TGM4, THADA, THAP12, THAP4, THAP9, THEM5, THOC6, THSD1P1, THY1, TIAM2, TIFA, TIMM44, TIMP2, TIMP4, TINAGL1, TIPE3,
TIPRL, TLE6, TLR2, TM4SF1, TM4SF18, TM4SF5, TMC1, TMC7, TMCO5A, TMEM100, TMEM102, TMEM114, TMEM119, TMEM127, TMEM14A, TMEM14EP, TMEM158, TMEM163, TMEM18, TMEM198, TMEM212, TMEM255A, TMEM255B, TMEM272, TMEM38B,
TMEM39A, TMEM40, TMEM87B, TMPRSS9, TMSB10, TMTC1, TNFAIP3, TNFRSF10B, TNFRSF11A, TNFRSF11B, TNFRSF12A, TNFRSF1A, TNFRSF1B, TNFRSF6B, TNFSF14, TNFSF9, TNKS2, TNXB, TOM1, TOP1P1, TP53, TP53BP2, TP53INP2, TPBG, TPM4,
TPMT, TPO, TRAF6, TRAPPC2B, TRARG1, TRIB2, TRIB3, TRIL, TRIM27, TRIM45, TRIM55, TRIM56, TRIM8, TRPC4AP, TRPC7, TRPM1, TRPV1, TRPV2, TRUB1, TRUB2, TSC22D2, TSLP, TSPAN18, TSPAN8, TTC39A,
TTC9B, TTLL1, TTLL7, TTYH3, TUBA1A, TUBB6, TUBG2, TULP4, TUT7, TXNDC15, TXNDC8, TXNRD3, TYRP1, TYW3, UBAP2L, UBASH3A, UBC, UBE2B, UBE2G1, UBE2H, UBE2I, UBE2V1, UBN2, UBQLN1, UBR2,
UCHL3, UCP2, UFD1, UGT2B10, ULBP1, ULBP3, ULK4, UMPS, UNC13A, UNK, UPP1, UQCRC1, UQCRC2, UQCRHL, USP12, USP22, USP3, USP33, USP36, USP46, USP53, USP9X, UST, UTS2B, UXT,
VAMP7, VAT1L, VEGFC, VHLL, VIM, VOPP1, VPS37B, VPS52, VRK2, VSIG1, VTI1A, VTI1B, VWA5B1, VWCE, WASF2, WDR1, WDR35, WEE1, WFDC3, WFIKKN1, WNT7B, WNT9A, WSB2, WSCD1, WTIP,
WWTR1, XBP1, XKR6, XPA, XPC, XPNPEP1, XPO1, XPO5, XRRA1, XYLB, YAP1, YBX3, YIPF6, YKT6, YTHDC2, YTHDF3, YWHAG, YWHAQ, YWHAZ, YY1AP1, ZBTB12, ZBTB21, ZBTB38, ZBTB39, ZC3H12A,
ZC3H12C, ZC3H4, ZC3HAV1, ZC4H2, ZCCHC17, ZCCHC24, ZCCHC7, ZDHHC2, ZDHHC3, ZEB2, ZFAND2A, ZFP14, ZFP36L1, ZFP69B, ZFTRAF1, ZFYVE16, ZFYVE27, ZG16B, ZHX2, ZIK1, ZMIZ2, ZNF121, ZNF14, ZNF212, ZNF217,
ZNF219, ZNF251, ZNF280D, ZNF300, ZNF324, ZNF367, ZNF395, ZNF44, ZNF460, ZNF483, ZNF487, ZNF496, ZNF517, ZNF593, ZNF594, ZNF620, ZNF646, ZNF655, ZNF683, ZNF687, ZNF697, ZNF702P, ZNF710, ZNF718, ZNF76,
ZNF774, ZNF813, ZNF823, ZNF827, ZNG1F, ZSCAN20, ZSCAN26, ZSCAN30, ZSCAN31, ZXDB
